NAD-cap decapping
Nakaseomyces glabratus CBS 138, Gene Ontology annotations

Cleavage of the 5'-NAD-cap of an RNA. The NAD-cap is present at the 5'-end of some RNAs in both bacetria and eukaryotes. While it promotes RNA stability in bacteria, it promotes RNA decay in eukaryotes.

Identifier: GO:0110155
Parent terms: is a RNA decapping
Aspect: biological process
Evidence codes: IEA electronic annotation

Genes annotated directly (1):
- CAGL0C01925g: acts upstream of or within, IEA
